# GO0048015 phosphatidylinositol mediated signaling

Organism: Rattus norvegicus
Source: miEAA, miRWalk GO mature

microRNAs (7):
- rno-miR-1-3p
- rno-miR-133b-3p
- rno-miR-206-3p
- rno-miR-290
- rno-miR-320-3p
- rno-miR-378a-3p
- rno-miR-384-5p
